Gene list: Glaucoma
Organism: Homo sapiens
Source: Harmonizome dataset HuGE Navigator Gene-Phenotype Associations
Set type: phenotype
Association: gene-phenotype associations by automated GWAS curation
Measurement: genetic association by text-mining

Genes (54):
- LTBP2 (latent transforming growth factor beta binding protein 2)
- LOXL1 (lysyl oxidase like 1)
- CDKN2B (cyclin dependent kinase inhibitor 2B)
- CYP1B1 (cytochrome P450 family 1 subfamily B member 1)
- ADRB2 (adrenoceptor beta 2)
- EDN1 (endothelin 1)
- NTF4 (neurotrophin 4)
- OPTC (opticin)
- MVB12B (multivesicular body subunit 12B)
- MYOC (myocilin)
- FNDC3B (fibronectin type III domain containing 3B)
- GSTP1 (glutathione S-transferase pi 1)
- OPTN (optineurin)
- ADRB1 (adrenoceptor beta 1)
- MT-TT (mitochondrially encoded tRNA threonine)
- GSTM1 (glutathione S-transferase mu 1)
- GJA8 (gap junction protein alpha 8)
- FOXC1 (forkhead box C1)
- ABCA1 (ATP binding cassette subfamily A member 1)
- APOE (apolipoprotein E)
- MMP1 (matrix metallopeptidase 1)
- ABO (ABO, alpha 1-3-N-acetylgalactosaminyltransferase and alpha 1-3-galactosyltransferase)
- TNF (tumor necrosis factor)
- ELN (elastin)
- GLC1B (glaucoma 1, open angle, B (adult-onset))
- WDR36 (WD repeat domain 36)
- FOXO1 (forkhead box O1)
- DDAH2 (DDAH family member 2, ADMA-independent)
- HLA-DRB1 (major histocompatibility complex, class II, DR beta 1)
- DDAH1 (dimethylarginine dimethylaminohydrolase 1)
- NPPA (natriuretic peptide A)
- GLC3B (glaucoma 3, primary infantile, B)
- MTHFD1 (methylenetetrahydrofolate dehydrogenase, cyclohydrolase and formyltetrahydrofolate synthetase 1)
- PTGFR (prostaglandin F receptor)
- PITX2 (paired like homeodomain 2)
- MTHFR (methylenetetrahydrofolate reductase)
- EDNRA (endothelin receptor type A)
- MTRR (5-methyltetrahydrofolate-homocysteine methyltransferase reductase)
- SLC2A14 (solute carrier family 2 member 14)
- CYP2D6 (cytochrome P450 family 2 subfamily D member 6 (gene/pseudogene))
- CRYBB3 (crystallin beta B3)
- OPA1 (OPA1 mitochondrial dynamin like GTPase)
- RAB9BP1 (RAB9B, member RAS oncogene family pseudogene 1)
- GSTT1 (glutathione S-transferase theta 1)
- MMP3 (matrix metallopeptidase 3)
- MTR (5-methyltetrahydrofolate-homocysteine methyltransferase)
- SLC2A3 (solute carrier family 2 member 3)
- CBS (cystathionine beta-synthase)
- NPR1 (natriuretic peptide receptor 1)
- IL1B (interleukin 1 beta)
- GLC3C (glaucoma 3, primary congenital, C)
- ADRB3 (adrenoceptor beta 3)
- HLA-DQB1 (major histocompatibility complex, class II, DQ beta 1)
- MT-TL2 (mitochondrially encoded tRNA leucine 2 (CUN))
